neuroblast NB5-6
Drosophila melanogaster, FlyBase phenotype annotations (phenotypic class, or the anatomical structure affected)

Neuroblast that delaminates during S1 and generates subperineural glia, cell body glia and interneurons during the embryonic stage (Schmid et al., 1999). Its first division produces a glioblast and a neuroblast that does not produce any glia (Bernardoni et al., 1999). In the embryo, one of these cells can be found in each hemisegment from S1-A10 (Birkholz et al., 2013; Urbach et al., 2016). It dies in abdominal and thoracic segments by apoptosis during late embryogenesis (Baumgardt et al., 2009; Lacin and Truman, 2016), but survives to produce a secondary lineage in the labial neuromere (Lacin and Truman, 2016).

Identifier: FBbt:00001377
Synonyms: lineage NB5-6 neuroblast; neuroblast NB5-6
Parent terms: is a stage 1 neuroblast; is a segmentally-repeated neuroblast; is a type I neuroglioblast
Child terms with annotated genes: thoracic neuroblast NB5-6 (1)

Genes whose perturbation gives this phenotype (3):
- comm (commissureless): comm<5> (cell autonomous) PMID:12202032
- slp1 (sloppy paired 1): slp1<hs.PC> PMID:10631185
- SoxN (SoxNeuro): SoxN<U6-35> PMID:12183374; SoxN<GA1192> PMID:12183372

Further genes annotated to more specific terms (1):
cas
